Relations of Homo sapiens PSMC5 in curated interaction databases, through Pathway Commons

PSMC5 interacts with ABCC1 (BioGRID) [PMID 26344197]; ABCF1 (BioGRID) [PMID 22863883]; ABRAXAS1 (IntAct/BioGRID) [PMID 28514442, 33961781]; ABRAXAS2 (IntAct/BioGRID) [PMID 19214193, 28514442, 33961781]; ACACA (BioGRID) [PMID 35831314]; ACTC1 (BioGRID) [PMID 30890647]; ADIPOR2 (BioGRID) [PMID 35993436]; ADRM1 (IntAct/BioGRID/HPRD) [PMID 16990800, 18922472, 22863883, 24811749, 26186194, 26344197 and 4 more]; AFG2A (BioGRID) [PMID 33961781]; AHCY (IntAct) [PMID 28877994]; AIMP2 (BioGRID) [PMID 35546148]; AKIRIN2 (BioGRID) [PMID 34711951]; AKT1 (IntAct/BioGRID) [PMID 25640309]; AKTIP (BioGRID) [PMID 27512140]; ALDH1L1 (BioGRID) [PMID 29979702]; AMBRA1 (BioGRID) [PMID 25499913]; ANKRD36 (BioGRID) [PMID 35271311]; ANKZF1 (BioGRID) [PMID 35271311]; APEX1 (BioGRID) [PMID 28986522]; APOBEC3B (BioGRID) [PMID 34004371]; AR (BioGRID) [PMID 32814769, 34585037]; ASAH1 (BioGRID) [PMID 35831314]; ASH2L (BioGRID) [PMID 19660582]; ASPM (BioGRID) [PMID 35271311]; ASXL1 (IntAct/BioGRID) [PMID 27705803].
PSMC5 interacts with ATF7 (IntAct/BioGRID) [PMID 28514442, 33961781]; ATG4C (IntAct/BioGRID) [PMID 20562859]; ATOH1 (BioGRID) [PMID 27542412]; ATP1A1 (BioGRID) [PMID 35681168]; ATXN3 (BioGRID) [PMID 17302910, 30455355]; ATXN7 (BioGRID) [PMID 11734547]; AZIN2 (BioGRID) [PMID 30545799]; BABAM1 (IntAct) [PMID 19214193]; BACH2 (IntAct/BioGRID) [PMID 32296183]; BAG1 (BioGRID) [PMID 33961781]; BAG3 (BioGRID) [PMID 23824909]; BAP1 (IntAct/BioGRID) [PMID 27705803, 35446349]; BAX (BioGRID) [PMID 20431057]; BCL7B (BioGRID) [PMID 33961781]; BFSP2 (IntAct/BioGRID) [PMID 32296183]; BIRC3 (BioGRID) [PMID 30948266]; BIRC6 (IntAct/BioGRID) [PMID 28514442, 33961781]; BMAL1 (BioGRID) [PMID 29871923]; BRCA1 (BioGRID) [PMID 26831064]; BRD8 (BioGRID) [PMID 35831314]; CAD (BioGRID) [PMID 26344197, 35831314]; CALCOCO2 (BioGRID) [PMID 33545068]; CALM1 (BioGRID) [PMID 35271311]; CALM2 (BioGRID) [PMID 35271311]; CALM3 (BioGRID) [PMID 35271311].
PSMC5 interacts with CAMK2A (BioGRID) [PMID 20178748, 22496558]; CAPZA2 (IntAct/BioGRID) [PMID 26496610]; CBL (BioGRID) [PMID 20479273]; CBX1 (BioGRID) [PMID 35271311]; CCAR2 (BioGRID) [PMID 35831314]; CCDC136 (BioGRID) [PMID 32296183]; CCDC74A (BioGRID) [PMID 33961781]; CCDC74B (IntAct/BioGRID) [PMID 26186194, 28514442, 33961781]; CCDC92 (IntAct/BioGRID) [PMID 26186194, 28514442, 33961781]; CCND2 (BioGRID) [PMID 27371349]; CCNF (BioGRID) [PMID 33729478, 36114006]; CD2AP (BioGRID) [PMID 33961781]; CDC37 (BioGRID) [PMID 35831314]; CDC42 (BioGRID) [PMID 31478661]; CDC5L (IntAct/BioGRID) [PMID 20467437]; CDK2 (BioGRID) [PMID 21319273]; CDK9 (BioGRID) [PMID 27684187]; CDKN1A (BioGRID) [PMID 18086887]; CEP83 (IntAct/BioGRID) [PMID 28514442, 33961781]; CFAP206 (IntAct/BioGRID) [PMID 32296183]; CFTR (IntAct/BioGRID) [PMID 26618866, 36012204]; CHMP5 (BioGRID) [PMID 35831314]; CIITA (BioGRID) [PMID 18215421, 20351748, 26871568]; CIT (BioGRID) [PMID 31586073]; CLUAP1 (BioGRID) [PMID 29615496].
PSMC5 interacts with COG4 (IntAct/BioGRID) [PMID 28514442, 33961781]; COPS2 (IntAct/BioGRID) [PMID 19214193, 19535905]; COPS3 (IntAct) [PMID 19214193]; COPS4 (IntAct) [PMID 19214193]; COPS5 (IntAct/BioGRID) [PMID 19214193, 31950832]; COPS6 (IntAct) [PMID 19214193]; COPS7A (IntAct) [PMID 19214193]; COPS8 (IntAct) [PMID 19214193]; COX8A (BioGRID) [PMID 34079125]; CPSF6 (BioGRID) [PMID 35831314]; CREBBP (BioGRID) [PMID 18662994]; CRY1 (BioGRID) [PMID 25756610]; CRY2 (BioGRID) [PMID 25756610]; CSNK1A1 (BioGRID) [PMID 27684187]; CTBP1 (IntAct) [PMID 31041561]; CTNNB1 (BioGRID) [PMID 27684187]; CTTN (IntAct) [PMID 28877994]; CUL3 (IntAct/BioGRID) [PMID 21145461, 35563538]; CUL7 (BioGRID) [PMID 24711643]; CYLD (BioGRID) [PMID 27591049]; DCLRE1B (HPRD) [PMID 16990800]; DCTN2 (BioGRID) [PMID 34079125]; DDB1 (IntAct/BioGRID) [PMID 19214193, 35831314]; DDI1 (BioGRID) [PMID 27114451]; DDI2 (BioGRID) [PMID 27114451, 35358511].
PSMC5 interacts with DESI1 (BioGRID) [PMID 29666234]; DHFR2 (BioGRID) [PMID 34079125]; DHRS9 (HPRD) [PMID 16990800]; DLD (IntAct/BioGRID) [PMID 29128334]; DNAJA1 (BioGRID) [PMID 26344197]; DNAJA4 (BioGRID) [PMID 26344197]; DNM1L (IntAct/BioGRID) [PMID 29128334]; DUSP15 (IntAct/BioGRID) [PMID 28330616]; DUSP4 (IntAct/BioGRID) [PMID 28675297, 31980649]; DYNC1H1 (BioGRID) [PMID 35831314]; DYNC1I2 (BioGRID) [PMID 22863883, 35831314]; E2F1 (BIND) [PMID 12808131]; ECD (BioGRID) [PMID 22939629]; ECPAS (IntAct/BioGRID) [PMID 22863883, 24811749, 28821611, 35271311]; EDEM2 (IntAct/BioGRID) [PMID 28514442, 33961781]; EGLN3 (BioGRID) [PMID 26972000]; EIF4G1 (BioGRID) [PMID 35831314]; ELOB (BioGRID) [PMID 35831314]; ELOC (HPRD) [PMID 16990800]; ELP1 (BioGRID) [PMID 18303054]; ELP6 (BioGRID) [PMID 26344197]; EMC1 (BioGRID) [PMID 27342126]; EMC2 (BioGRID) [PMID 27342126]; EPHA8 (IntAct/BioGRID) [PMID 21988832]; ERCC3 (IntAct/BioGRID/HPRD) [PMID 9173976].
PSMC5 interacts with ERCC6 (BioGRID) [PMID 26030138, 31722399]; ESR1 (BioGRID/HPRD) [PMID 8598193]; ESR2 (BIND/IntAct/BioGRID) [PMID 15604093, 25604459, 29509190]; ESRRA (BIND/BioGRID) [PMID 15604093]; ESRRG (BIND/IntAct/BioGRID) [PMID 15604093, 32296183]; EZH2 (BioGRID) [PMID 36517590]; FANCD2 (BioGRID) [PMID 31180492]; FBXO25 (BioGRID) [PMID 20473970]; FBXO6 (BioGRID) [PMID 22268729]; FBXO7 (BioGRID) [PMID 27497298, 27503909]; FBXW7 (BioGRID) [PMID 33658012]; FGF11 (BioGRID) [PMID 28027390]; FGFR1OP2 (IntAct/BioGRID) [PMID 28514442, 33961781]; FGFR3 (IntAct) [PMID 20178748]; FKBP8 (BioGRID) [PMID 17573772, 35271311]; FNDC3A (BioGRID) [PMID 32963011]; FOS (IntAct/BioGRID/HPRD) [PMID 8710853, 25416956, 29892012, 31515488]; FXR1 (IntAct/BioGRID) [PMID 21653829]; FZR1 (BioGRID) [PMID 33306668]; GABRA1 (BioGRID) [PMID 36030824]; GAPVD1 (BioGRID) [PMID 35831314]; GCC2 (IntAct/BioGRID) [PMID 28514442, 33961781]; GEM (IntAct/BioGRID) [PMID 30833792]; GET4 (BioGRID) [PMID 35271311]; GIT1 (IntAct/BioGRID) [PMID 28514442, 33961781].
PSMC5 interacts with GNB2 (BioGRID) [PMID 33961781, 37689310]; GOLGA4 (BioGRID) [PMID 35831314]; GOPC (BioGRID) [PMID 35831314]; GSPT1 (BioGRID) [PMID 35831314]; GTF2B (HPRD) [PMID 8598193]; H3-4 (BioGRID) [PMID 18662994]; HAPSTR1 (BioGRID) [PMID 35776542]; HARS1 (BIND/BioGRID) [PMID 15604093]; HBB (IntAct/BioGRID) [PMID 28514442, 33961781]; HDAC5 (BioGRID) [PMID 21081666]; HDAC6 (BioGRID) [PMID 23703321]; HERC3 (BioGRID) [PMID 26476452]; HEXIM1 (BioGRID) [PMID 29845934]; HIF1AN (IntAct/BioGRID) [PMID 26972000]; HMGA2 (BioGRID) [PMID 35831314]; HNF4G (BIND/BioGRID) [PMID 15604093]; HNRNPF (BioGRID) [PMID 35831314]; HOMER3 (BioGRID) [PMID 22486777]; HSD17B10 (IntAct/BioGRID) [PMID 29128334]; HSPA1A (BioGRID) [PMID 27477512, 32687490]; HSPA1B (BioGRID) [PMID 27477512, 32687490]; HSPA5 (IntAct/BioGRID) [PMID 26496610, 35831314]; HSPA7 (BioGRID) [PMID 27477512, 32687490]; HSPA8 (BioGRID) [PMID 27684187, 32687490]; HSPH1 (BioGRID) [PMID 35831314].
PSMC5 interacts with HTRA4 (IntAct/BioGRID) [PMID 31470122]; HTT (BioGRID) [PMID 18986984]; HUWE1 (IntAct/BioGRID) [PMID 19214193, 25147182]; IDH3A (BioGRID) [PMID 26344197]; IFITM3 (IntAct/BioGRID) [PMID 30833792]; IGF1R (BioGRID) [PMID 27684187]; IKBIP (IntAct/BioGRID) [PMID 28514442]; IL32 (BIND) [PMID 15604093]; IMPDH2 (BioGRID) [PMID 35831314]; INSIG2 (BioGRID) [PMID 19815544]; IPO5 (BioGRID) [PMID 35831314]; IQCJ-SCHIP1 (BioGRID) [PMID 33961781]; IQGAP1 (BioGRID) [PMID 35831314]; ITPRIP (IntAct/BioGRID) [PMID 28514442, 33961781]; JUN (IntAct) [PMID 25609649]; JUP (BioGRID) [PMID 27684187]; KCMF1 (BioGRID) [PMID 22863883]; KCNK3 (IntAct) [PMID 36012204]; KIF14 (BioGRID) [PMID 31586073]; KIF3B (IntAct/BioGRID) [PMID 27173435]; KIF5B (BioGRID) [PMID 35831314]; KLC1 (BioGRID) [PMID 35831314]; KLF16 (IntAct/BioGRID) [PMID 35140242]; KLF8 (IntAct/BioGRID) [PMID 35140242]; KRT15 (IntAct/BioGRID/HPRD) [PMID 16189514, 29892012, 31515488].
PSMC5 interacts with KRT27 (IntAct/BioGRID) [PMID 32296183]; KRT31 (IntAct/BioGRID) [PMID 32296183]; KRT38 (IntAct/BioGRID) [PMID 25416956, 29892012, 31515488]; KRT40 (IntAct/BioGRID) [PMID 25416956, 29892012, 31515488]; L3MBTL1 (IntAct/BioGRID) [PMID 27705803]; LAMB1 (BioGRID) [PMID 15604093]; LAMC1 (BioGRID) [PMID 15604093, 33961781]; LARP7 (BioGRID) [PMID 29845934]; LMBR1L (BioGRID) [PMID 31073040]; LONP1 (BioGRID) [PMID 26344197]; LRPPRC (BioGRID) [PMID 35831314]; LRRK2 (IntAct) [PMID 31046837]; MAF (BioGRID) [PMID 32842143]; MALAT1 (BioGRID) [PMID 28973437]; MAP1B (BioGRID) [PMID 35777956]; MAP2 (BioGRID) [PMID 22863883]; MAP3K5 (BioGRID) [PMID 20843792]; MAP4 (BioGRID) [PMID 35831314]; MAPK6 (IntAct/BioGRID) [PMID 26972000]; MAPT (IntAct) [PMID 26269332, 32812023, 35063084]; MAX (BIND) [PMID 12808131]; MBD2 (BioGRID) [PMID 35831314]; MDM2 (BioGRID) [PMID 20479273]; MDM4 (BioGRID) [PMID 18086887]; MECOM (BioGRID) [PMID 30462309].
PSMC5 interacts with MED4 (IntAct/BioGRID) [PMID 28514442, 33961781]; MEPCE (BioGRID) [PMID 29845934]; METTL14 (BioGRID) [PMID 36597993]; METTL3 (IntAct/BioGRID) [PMID 29507755]; MFN2 (BioGRID) [PMID 32877691]; MOB3C (BioGRID) [PMID 37536630]; MOB4 (IntAct/BioGRID) [PMID 28514442, 33961781]; MRAS (BioGRID) [PMID 26519477]; MSH6 (HPRD) [PMID 16990800]; MTOR (BioGRID) [PMID 34171383]; MYC (BIND/BioGRID) [PMID 12808131, 12963825, 29467282, 35013218, 36424410]; MYCN (BioGRID) [PMID 35013218]; MYH10 (BioGRID) [PMID 35831314]; MYH9 (BioGRID) [PMID 35831314]; MYO18B (BioGRID/HPRD) [PMID 16499872]; NAA40 (BioGRID) [PMID 33916271]; NAP1L1 (HPRD) [PMID 16990800]; NAPA (IntAct) [PMID 28877994]; NAPG (IntAct) [PMID 28877994]; NCAPD3 (IntAct) [PMID 29028794]; NCAPG (BioGRID) [PMID 35831314]; NCOA3 (BioGRID) [PMID 19144644]; NDN (BioGRID) [PMID 32529326]; NEFM (BioGRID) [PMID 34079125]; NLRC4 (BioGRID) [PMID 20085538, 27974463].
PSMC5 interacts with NOS2 (BioGRID) [PMID 23438482]; NPM1 (BioGRID) [PMID 8598193, 8603043, 12503607, 19144644, 23402259]; NR1H3 (BIND/BioGRID) [PMID 15604093]; NR1I2 (BIND/BioGRID/HPRD) [PMID 14702340, 15604093]; NR1I3 (BIND/BioGRID) [PMID 8603043, 15604093]; NR2C2 (BioGRID) [PMID 30463901]; NR3C2 (BIND/BioGRID) [PMID 15604093]; NR4A1 (IntAct) [PMID 20195357]; NTRK1 (BioGRID) [PMID 25921289]; NUB1 (BioGRID) [PMID 35271311]; NUPR1 (BioGRID) [PMID 32780723]; OGT (BioGRID) [PMID 32994395]; P2RY6 (IntAct/BioGRID) [PMID 30833792]; PAAF1 (IntAct/BioGRID) [PMID 15831487, 17353931, 19214193, 19490896, 28292943, 28514442 and 3 more]; PAFAH1B1 (BioGRID) [PMID 34079125]; PAN2 (BioGRID) [PMID 23398456]; PCK1 (BioGRID) [PMID 21726808]; PDC (BioGRID) [PMID 10753654, 15604093]; PDCD4 (BioGRID) [PMID 35831314]; PDCL (BIND/IntAct/BioGRID) [PMID 15604093, 21516116, 25416956, 28514442, 29892012, 31515488 and 2 more]; PELO (HPRD) [PMID 16990800]; PHB1 (BioGRID) [PMID 27025967]; PHGDH (IntAct) [PMID 28877994]; PLEKHA4 (BioGRID) [PMID 31091453]; PLEKHA7 (IntAct) [PMID 28877994].
PSMC5 interacts with PLEKHO1 (IntAct/BioGRID) [PMID 23032291]; PMAIP1 (BioGRID) [PMID 32913203]; PML (BioGRID) [PMID 8598193, 8603043, 12503607, 19144644]; PPARD (BIND/BioGRID) [PMID 15604093]; PPM1D (IntAct/BioGRID) [PMID 28330616]; PPP1R15A (IntAct) [PMID 29109149]; PPP2CB (BioGRID) [PMID 35831314]; PPP2R1A (BioGRID) [PMID 35831314]; PPP2R2A (BioGRID) [PMID 35831314]; PRKCI (BioGRID) [PMID 35831314]; PRKCZ (BioGRID) [PMID 29491746]; PRKG1 (IntAct/BioGRID) [PMID 28514442, 33961781]; PRKN (BioGRID) [PMID 12676955, 20810900, 23503661, 32929329, 35256949, 35509820]; PRMT1 (BioGRID) [PMID 34728620, 35831314]; PRMT5 (BioGRID) [PMID 35831314]; PSMA1 (IntAct/BioGRID) [PMID 10799514, 15831487, 19490896, 22939629, 26344197, 27342858 and 4 more]; PSMA2 (IntAct/BioGRID/HPRD) [PMID 16990800, 19193609, 23212908, 26344197, 27342858, 28292943 and 4 more]; PSMA3 (IntAct/BioGRID/HPRD) [PMID 16990800, 22939629, 26344197, 27342858, 29636472, 30479383 and 1 more]; PSMA4 (IntAct/BioGRID) [PMID 22939629, 26344197, 27342858, 28292943, 29636472, 30479383 and 2 more]; PSMA5 (IntAct/BioGRID/HPRD) [PMID 16990800, 22939629, 26344197, 27342858, 29636472, 30479383 and 2 more]; PSMA6 (IntAct/BioGRID/HPRD) [PMID 16990800, 22939629, 26344197, 27342858, 29636472, 30479383 and 2 more]; PSMA7 (IntAct/BioGRID/HPRD) [PMID 16990800, 19214193, 22939629, 26344197, 27342858, 29636472 and 2 more]; PSMA8 (BioGRID) [PMID 22939629, 26344197]; PSMB1 (IntAct/BioGRID/HPRD) [PMID 16990800, 22939629, 26344197, 27342858, 29636472, 30479383 and 2 more]; PSMB2 (IntAct/BioGRID) [PMID 22939629, 26344197, 27342858, 29636472, 30479383, 35271311 and 1 more].
PSMC5 interacts with PSMB3 (IntAct/BioGRID) [PMID 22939629, 26344197, 27342858, 28514442, 29636472, 30479383 and 3 more]; PSMB4 (IntAct/BioGRID) [PMID 16707496, 22939629, 24720748, 26344197, 27342858, 29636472 and 3 more]; PSMB5 (IntAct/BioGRID) [PMID 21628461, 22939629, 26344197, 27342858, 29636472, 30479383 and 2 more]; PSMB6 (IntAct/BioGRID) [PMID 22939629, 26344197, 27342858, 29636472, 30479383, 35271311 and 1 more]; PSMB7 (IntAct/BioGRID/HPRD) [PMID 16990800, 22939629, 26344197, 27342858, 29636472, 30479383 and 2 more]; PSMB8 (BioGRID) [PMID 22939629, 26344197, 35831314]; PSMB9 (IntAct/BioGRID) [PMID 16957778, 26186194, 28514442, 30833792, 33961781]; PSMC1 (IntAct/BioGRID/HPRD) [PMID 11361004, 16990800, 19214193, 19490896, 21628461, 22275368 and 14 more]; PSMC2 (IntAct/BioGRID/HPRD) [PMID 9464850, 16763564, 16990800, 19214193, 19490896, 21628461 and 13 more]; PSMC3 (IntAct/BioGRID/HPRD) [PMID 11463857, 16990800, 19214193, 19490896, 20431057, 20810900 and 13 more]; PSMC4 (BIND/IntAct/BioGRID/HPRD) [PMID 15604093, 16189514, 16990800, 17353931, 19214193, 19490896 and 17 more]; PSMC6 (IntAct/BioGRID/HPRD) [PMID 11361004, 16763564, 16990800, 19490896, 22275368, 22863883 and 12 more]; PSMD1 (IntAct/BioGRID) [PMID 11361004, 15831487, 18922472, 19214193, 19490896, 22275368 and 10 more]; PSMD10 (IntAct/BioGRID) [PMID 17353931, 19214193, 19490896, 22939629, 26344197, 28292943 and 4 more]; PSMD11 (IntAct/BioGRID/HPRD) [PMID 16990800, 19214193, 19490896, 22863883, 22939629, 24811749 and 8 more]; PSMD12 (IntAct/BioGRID/HPRD) [PMID 16990800, 19214193, 22863883, 22939629, 24811749, 26344197 and 7 more]; PSMD13 (IntAct/BioGRID/HPRD) [PMID 16990800, 17353931, 22863883, 22939629, 24811749, 26344197 and 6 more]; PSMD14 (IntAct/BioGRID) [PMID 17323924, 19214193, 22863883, 22939629, 24811749, 26337389 and 12 more]; PSMD2 (IntAct/BioGRID/HPRD) [PMID 16763564, 16990800, 17646385, 19214193, 19490896, 22275368 and 9 more]; PSMD3 (IntAct/BioGRID) [PMID 19214193, 19490896, 22863883, 22939629, 24811749, 26344197 and 7 more]; PSMD4 (IntAct/BioGRID/HPRD) [PMID 16990800, 17646385, 19589775, 22939629, 24811749, 26344197 and 8 more]; PSMD5 (IntAct/BioGRID) [PMID 19214193, 19490896, 26344197, 28514442, 33961781, 35831314]; PSMD6 (IntAct/BioGRID/HPRD) [PMID 16990800, 17353931, 19214193, 22863883, 22939629, 24811749 and 7 more]; PSMD7 (IntAct/BioGRID) [PMID 19214193, 19490896, 19615732, 22863883, 22939629, 24811749 and 8 more]; PSMD8 (IntAct/BioGRID) [PMID 21628461, 22863883, 22939629, 23212908, 24811749, 26344197 and 4 more].
PSMC5 interacts with PSMD9 (BioGRID) [PMID 26344197, 33961781, 35271311, 35831314]; PSME1 (BioGRID) [PMID 9620878, 10799514, 35831314]; PSME2 (BioGRID) [PMID 22939629, 35831314]; PSME3 (IntAct/BioGRID) [PMID 22939629, 24811749]; PSME4 (BioGRID) [PMID 35271311]; PSMG1 (BioGRID) [PMID 35271311]; PSMG2 (BioGRID) [PMID 26344197]; PTCH1 (BioGRID) [PMID 26885983]; PTGS2 (BioGRID) [PMID 17429597]; PTP4A1 (IntAct/BioGRID) [PMID 28330616]; PTP4A2 (IntAct/BioGRID) [PMID 28330616]; PTPN1 (BioGRID) [PMID 35831314]; PTPN2 (IntAct/BioGRID) [PMID 27880917, 28675297, 35271311]; PTPN6 (IntAct/BioGRID) [PMID 28330616]; RAD23A (BioGRID/HPRD) [PMID 14706819, 16990800, 19013454]; RAD23B (IntAct/BioGRID/HPRD) [PMID 10488153, 16990800, 26344197, 27114451]; RALBP1 (IntAct/BioGRID) [PMID 28514442, 31980649, 33961781]; RARA (BIND/BioGRID) [PMID 8598193, 8603043, 12503607, 15604093, 19144644, 23402259]; RARB (BIND/IntAct/BioGRID) [PMID 15604093, 32296183]; RARG (BIND/BioGRID) [PMID 15604093]; RB1CC1 (BioGRID) [PMID 34226595]; RC3H2 (BioGRID) [PMID 30209976]; RCL1 (HPRD) [PMID 16990800]; RECQL (IntAct/BioGRID) [PMID 28514442, 33961781]; RECQL4 (BioGRID) [PMID 29229926].
PSMC5 interacts with RGPD5 (IntAct/BioGRID) [PMID 28514442, 33961781]; RGPD6 (IntAct/BioGRID) [PMID 28514442, 33961781]; RGPD8 (IntAct/BioGRID) [PMID 28514442, 33961781]; RITA1 (BioGRID) [PMID 35701858]; RMND5A (BioGRID) [PMID 29911972]; RNF185 (BioGRID) [PMID 17558393]; RNF20 (IntAct) [PMID 19214193]; RNF4 (BioGRID) [PMID 29180619]; RNH1 (BioGRID) [PMID 35831314]; RO60 (BioGRID) [PMID 35831314]; RORA (BIND/IntAct/BioGRID/HPRD) [PMID 15604093, 16189514, 16713569]; RORB (BIND/IntAct/BioGRID) [PMID 15604093, 32296183]; RORC (BIND/IntAct/BioGRID) [PMID 15604093, 32296183]; RPL29 (BioGRID) [PMID 22863883]; RPN1 (IntAct/BioGRID) [PMID 24811749, 26344197, 28877994]; RPN2 (IntAct) [PMID 24811749]; RPRD1B (IntAct) [PMID 28877994]; RPS13 (BioGRID) [PMID 22863883]; RPS14 (BioGRID) [PMID 35831314]; RPS27A (BioGRID) [PMID 35271311]; RPSA (IntAct) [PMID 28877994]; RRBP1 (IntAct) [PMID 28877994]; RSPRY1 (IntAct) [PMID 28877994]; RUFY1 (BioGRID) [PMID 36282215]; RUNX1T1 (IntAct/BioGRID) [PMID 28514442, 33961781].
PSMC5 interacts with RUVBL2 (BioGRID) [PMID 35831314]; RXRA (BioGRID/HPRD) [PMID 7870181, 8598193, 8603043]; RYBP (IntAct) [PMID 34316702]; SAFB (IntAct) [PMID 28877994]; SCHIP1 (BioGRID) [PMID 33961781]; SCOC (BioGRID) [PMID 28292943]; SDC4 (IntAct) [PMID 28877994]; SDHA (IntAct/BioGRID) [PMID 29128334]; SEC13 (IntAct) [PMID 28877994]; SEC23A (IntAct) [PMID 28877994]; SEC23B (IntAct) [PMID 28877994]; SEC24C (IntAct) [PMID 28877994]; SEH1L (IntAct) [PMID 28877994]; SEM1 (IntAct/BioGRID) [PMID 15610744, 16239144, 24811749, 30479383, 35271311]; SEMA7A (IntAct) [PMID 28877994]; SEPHS1 (IntAct) [PMID 28877994]; SEPTIN2 (IntAct) [PMID 28877994]; SEPTIN7 (IntAct) [PMID 28877994]; SERF2 (HPRD) [PMID 16990800]; SERPINH1 (IntAct) [PMID 28877994]; SET (IntAct) [PMID 28877994]; SETD1A (IntAct) [PMID 28877994]; SF1 (IntAct) [PMID 28877994]; SFPQ (IntAct) [PMID 28877994]; SGF29 (IntAct) [PMID 28877994].
PSMC5 interacts with SGTA (IntAct) [PMID 28877994]; SH3GL1 (IntAct) [PMID 28877994]; SH3KBP1 (IntAct) [PMID 28877994]; SHKBP1 (IntAct) [PMID 28877994]; SHOC2 (BioGRID) [PMID 26519477]; SIAH1 (BioGRID) [PMID 20479273]; SIKE1 (IntAct/BioGRID) [PMID 28514442, 33961781]; SIPA1L3 (IntAct) [PMID 28877994]; SIRPA (BioGRID) [PMID 19299420]; SIRT7 (BioGRID) [PMID 22586326]; SKA1 (IntAct/BioGRID) [PMID 26496610, 28514442, 32296183, 33961781]; SLBP (IntAct) [PMID 28877994]; SLC16A11 (IntAct) [PMID 28666119]; SLC4A1AP (BioGRID) [PMID 35831314]; SLK (BioGRID) [PMID 35831314]; SMARCC2 (BioGRID) [PMID 35831314]; SMC2 (BioGRID) [PMID 35831314]; SMC4 (BioGRID) [PMID 35831314]; SMN1 (IntAct) [PMID 28877994]; SMN2 (IntAct) [PMID 28877994]; SMPDL3B (BioGRID) [PMID 35271311]; SMTN (IntAct) [PMID 28877994]; SMURF1 (IntAct/BioGRID) [PMID 23032291]; SNAI1 (BioGRID) [PMID 29331416]; SNRNP200 (IntAct) [PMID 24811749].
PSMC5 interacts with SNRNP70 (IntAct) [PMID 28877994]; SNRPD2 (BioGRID) [PMID 35831314]; SNW1 (IntAct/BioGRID) [PMID 20467437, 28877994]; SNX9 (IntAct) [PMID 28877994]; SOD1 (IntAct/BioGRID) [PMID 29128334]; SORBS1 (IntAct) [PMID 28877994]; SORBS2 (IntAct) [PMID 28877994]; SOX2 (BioGRID) [PMID 34732716]; SP1 (BioGRID/HPRD) [PMID 10816420, 18572193]; SPAG9 (BioGRID) [PMID 35831314]; SPINT1 (IntAct) [PMID 28877994]; SPRTN (BioGRID) [PMID 33567341]; SPTAN1 (IntAct) [PMID 28877994]; SPTBN1 (IntAct) [PMID 28877994]; SQSTM1 (IntAct/BioGRID) [PMID 28877994, 33545068]; SRC (IntAct) [PMID 28877994]; SRRM2 (IntAct/BioGRID) [PMID 16159877, 28877994]; SRRT (IntAct) [PMID 28877994]; SRSF9 (BioGRID) [PMID 35831314]; SSNA1 (IntAct/BioGRID) [PMID 28292943, 28514442, 33961781]; SSR1 (IntAct) [PMID 28877994]; ST18 (BIND) [PMID 15604093]; STIP1 (BioGRID) [PMID 33239621]; STOML2 (IntAct) [PMID 28877994]; STON2 (IntAct) [PMID 28877994].
PSMC5 interacts with STRIP1 (IntAct/BioGRID) [PMID 28514442, 33961781]; STRN (IntAct/BioGRID) [PMID 28514442, 33961781]; STXBP5L (BioGRID) [PMID 25002582]; SUMO1 (HPRD) [PMID 18572193]; SUMO2 (BioGRID) [PMID 32786267]; TAF1 (BIND) [PMID 12808131]; TAF10 (HPRD) [PMID 8598193]; TBX5 (BioGRID) [PMID 35182466]; TEKT4 (BIND) [PMID 15604093]; TEX101 (IntAct/BioGRID) [PMID 30097533]; TFIP11 (IntAct/BioGRID) [PMID 32296183]; TGFB1 (BioGRID) [PMID 27684187]; TGM2 (BioGRID) [PMID 35831314]; THAP11 (IntAct/DIP/BioGRID) [PMID 18330356, 28514442, 33961781]; THRB (BIND/BioGRID/HPRD) [PMID 7870181, 9368056, 15604093]; TIPARP (BioGRID) [PMID 35439318]; TLN1 (BioGRID) [PMID 30545799]; TMEM31 (BioGRID) [PMID 33961781]; TMEM67 (IntAct/BioGRID) [PMID 26638075]; TNIP2 (BioGRID) [PMID 27609421]; TNNI2 (IntAct/BioGRID) [PMID 32296183]; TNNI3 (BIND/BioGRID) [PMID 15604093]; TNNT1 (BIND/IntAct/BioGRID/HPRD) [PMID 15604093, 16189514, 21516116]; TOP2A (BioGRID) [PMID 35271311]; TP53 (BioGRID) [PMID 17224908, 20479273].
PSMC5 interacts with TP53BP1 (BioGRID) [PMID 22990118]; TPM1 (IntAct/BioGRID) [PMID 32296183]; TPM3 (IntAct/BioGRID) [PMID 32296183, 35831314]; TRAF6 (IntAct/BioGRID) [PMID 14743216, 17353931, 28514442, 33961781]; TRIL (BIND) [PMID 15604093]; TRIM16 (BioGRID) [PMID 35831314]; TRIM25 (BioGRID) [PMID 29117863]; TRIM28 (BioGRID) [PMID 29955894]; TRIM5 (BioGRID) [PMID 22078707]; TRIM63 (IntAct) [PMID 31391242]; TRIM67 (BioGRID) [PMID 36215168]; TRIP11 (BioGRID) [PMID 8603043]; TUBA1C (IntAct/BioGRID) [PMID 26496610]; TUBB (BioGRID) [PMID 22939629]; TXNDC11 (IntAct/BioGRID) [PMID 28514442, 33961781]; UBA52 (BioGRID) [PMID 35271311]; UBB (IntAct/BioGRID) [PMID 30479383, 35271311]; UBC (BioGRID) [PMID 14706819, 16196087, 28190767, 33141564, 35271311]; UBE2M (BioGRID) [PMID 28581483]; UBE2O (BioGRID) [PMID 36273042]; UBE2Q1 (BioGRID) [PMID 35831314]; UBE3A (BioGRID) [PMID 22645313, 29426014, 30257870]; UBE3C (BioGRID) [PMID 11278995, 12692129]; UBLCP1 (IntAct/BioGRID) [PMID 27880917, 28539385]; UBQLN1 (BioGRID) [PMID 27114451].
PSMC5 interacts with UBQLN2 (IntAct/BioGRID) [PMID 24811749, 27114451, 30442662]; UBQLN4 (BioGRID) [PMID 29666234]; UBR4 (BioGRID) [PMID 22863883]; UCHL5 (IntAct/BioGRID) [PMID 18922472, 19490896, 19615732, 22863883, 26186194, 28514442 and 3 more]; UFL1 (BioGRID) [PMID 32807901]; UQCRC2 (BioGRID) [PMID 26344197]; USP14 (IntAct/BioGRID) [PMID 17646385, 19615732, 26344197, 30425250, 31901637]; USP15 (BioGRID) [PMID 28276505]; USP4 (IntAct/BioGRID) [PMID 23022198, 28514442, 33961781]; USP44 (BioGRID) [PMID 27880911]; USP49 (BioGRID) [PMID 23824326]; USP9Y (IntAct) [PMID 19214193]; VCAM1 (IntAct/BioGRID) [PMID 22623428, 26337389]; VCP (BioGRID) [PMID 26337389, 35831314]; VDR (BIND/BioGRID/HPRD) [PMID 9831079, 14702340, 15604093]; VIM (BIND/BioGRID) [PMID 15604093]; VIRMA (BioGRID) [PMID 29507755]; VPS52 (IntAct/BioGRID) [PMID 28514442, 33961781]; VTA1 (BioGRID) [PMID 35831314]; WASF2 (BioGRID) [PMID 35831314]; WDR5 (BioGRID) [PMID 19660582, 33022573]; WDR77 (BioGRID) [PMID 35831314]; WIPI2 (BioGRID) [PMID 30340022]; WWOX (BioGRID) [PMID 30619736]; XBP1P1 (BioGRID) [PMID 14706819].
PSMC5 interacts with XPC (IntAct/BioGRID) [PMID 17693435]; YAP1 (BioGRID) [PMID 25796446, 27684187]; ZCCHC8 (BioGRID) [PMID 22939629]; ZFAND1 (BioGRID) [PMID 29804830]; ZFAND2B (IntAct/BioGRID) [PMID 26186194, 28514442, 33961781]; ZNF598 (BioGRID) [PMID 28685749]; ZRANB1 (BioGRID) [PMID 35944360].
PSMC5 is in a complex with ADRM1 (IntAct) [PMID 14681455, 19489727, 29636472]; PSMA1 (IntAct/CORUM) [PMID 11676531, 11812135, 14681455, 19489727, 29636472]; PSMA2 (IntAct/CORUM) [PMID 11676531, 11812135, 14681455, 19489727, 29636472]; PSMA3 (IntAct/CORUM) [PMID 11676531, 11812135, 14681455, 19489727, 29636472]; PSMA4 (IntAct/CORUM) [PMID 11676531, 11812135, 14681455, 19489727, 29636472]; PSMA5 (IntAct/CORUM) [PMID 11676531, 11812135, 14681455, 19489727, 29636472]; PSMA6 (IntAct/CORUM) [PMID 11676531, 11812135, 14681455, 19489727, 29636472]; PSMA7 (IntAct/CORUM) [PMID 11676531, 11812135, 14681455, 19489727, 29636472]; PSMB1 (IntAct/CORUM) [PMID 11676531, 11812135, 14681455, 19489727, 29636472]; PSMB2 (IntAct/CORUM) [PMID 11676531, 11812135, 14681455, 19489727, 29636472]; PSMB3 (IntAct/CORUM) [PMID 11676531, 11812135, 14681455, 19489727, 29636472]; PSMB4 (IntAct/CORUM) [PMID 11676531, 11812135, 14681455, 19489727, 29636472]; PSMB5 (IntAct/CORUM) [PMID 11676531, 11812135, 14681455, 19489727, 29636472]; PSMB6 (IntAct/CORUM) [PMID 11676531, 11812135, 14681455, 19489727, 29636472]; PSMB7 (IntAct/CORUM) [PMID 11676531, 11812135, 14681455, 19489727, 29636472]; PSMC1 (IntAct/CORUM) [PMID 9148964, 11676531, 11812135, 14681455, 19489727, 29636472]; PSMC2 (IntAct/CORUM) [PMID 9148964, 11676531, 11812135, 14681455, 19489727, 29636472]; PSMC3 (IntAct/CORUM) [PMID 9148964, 11676531, 11812135, 14681455, 19489727, 29636472]; PSMC4 (IntAct/CORUM) [PMID 9148964, 11676531, 11812135, 14681455, 19489727, 29636472]; PSMC6 (IntAct/CORUM) [PMID 9148964, 11676531, 11812135, 14681455, 19489727, 29636472]; PSMD1 (IntAct/CORUM) [PMID 9148964, 11676531, 14681455, 19489727, 29636472]; PSMD10 (CORUM) [PMID 9148964, 11676531]; PSMD11 (IntAct/CORUM) [PMID 9148964, 11676531, 14681455, 19489727, 29636472]; PSMD12 (IntAct/CORUM) [PMID 9148964, 11676531, 14681455, 19489727, 29636472]; PSMD13 (IntAct/CORUM) [PMID 9148964, 11676531, 11812135, 14681455, 19489727, 29636472].
PSMC5 is in a complex with PSMD14 (IntAct/CORUM) [PMID 9148964, 11676531, 14681455, 19489727, 29636472]; PSMD2 (IntAct/CORUM) [PMID 9148964, 11676531, 14681455, 19489727, 29636472]; PSMD3 (IntAct/CORUM) [PMID 9148964, 11676531, 14681455, 19489727, 29636472]; PSMD4 (IntAct/CORUM) [PMID 9148964, 11676531, 11812135, 14681455, 19489727, 29636472]; PSMD5 (CORUM) [PMID 9148964, 11676531]; PSMD6 (IntAct/CORUM) [PMID 9148964, 11676531, 14681455, 19489727, 29636472]; PSMD7 (IntAct/CORUM) [PMID 9148964, 11676531, 14681455, 19489727, 29636472]; PSMD8 (IntAct/CORUM) [PMID 9148964, 11676531, 14681455, 19489727, 29636472]; PSMD9 (CORUM) [PMID 9148964, 11676531]; PSME1 (CORUM) [PMID 11676531]; PSME2 (CORUM) [PMID 11676531]; SEM1 (IntAct) [PMID 14681455, 19489727, 29636472].